MAP3K15 human kinase ARCHS4 coexpression
Homo sapiens, Enrichr library ARCHS4 Kinases Coexp

Set type: genes whose expression correlates most with the named gene across public RNA-seq samples
Resource: http://amp.pharm.mssm.edu/archs4

Genes (299):
AADAT, AC005154.8, AC009237.8, AC010287.1, AC016712.1, AC073065.3, AC110926.4, AC156455.2, ACOXL, ACP7, AD000671.6, AGO3, AKR1D1, AMD1P4, AMER3, ANKRD13D, ANKRD36C, AP002962.1, AP006285.1, AP006285.2, ARHGAP22, ARID1B, ARMCX5, ASB18, ASB4,
ATG10, ATP1A4, ATP6V0D2, BIRC2, BMP8B, BNIP3P28, BTBD7P1, C1orf167, C1orf21, C2orf72, C2orf81, C2orf92, C4orf36, CA5A, CASP12, CASP16P, CCDC122, CCDC149, CCDC88A, CEP20, CEP63, CEP83, CEP95, CFAP74, CFAP92,
CFAP97D1, CH17-60O17.11, CHDH, CHRNA5, CHST12, CIROZ, CKS1BP7, CLCN3P1, CNKSR3, CNTNAP3B, COBL, COL20A1, CROCCP2, CRPPA, CTC-281F24.3, CTC-287O8.1, CTD-2161E19.1, CTD-2179L22.1, CTD-2501B8.1, CTD-2521M24.4, CYB5R5, CYP3A43, DDX10P1, DDX50P1, DELE1,
DHFR2, DNAJC19P6, DPH1, DRC12, DRC8, ELAPOR1, ELP2, EML6, ENTREP3, EPN2, EPS15P1, ERBB3, ERFE, EVC, F2RL3, FAM153CP, FAM221A, FAR2P3, FBXO48, FCF1P7, FFAR4, FGFR1, FLOT1, FOXL2NB, FTLP10,
GAPDHP39, GDF5-AS1, GEMIN6, GIGYF2, GPBP1, GSTM2, GSTO2, GTF2IRD2, GYG2P1, HAP1, HCAR1, HERC2P9, HTRA4, HUNK, HYKK, IDO2, IFT27, IGHVII-44-2D, IZUMO2, KB-1980E6.2, KCNG4, KCNJ5, KCTD19, KIAA0408, KIR3DX1,
KLF2P4, LRRC36, LRRC57, LUZP2, LYPD5, MAGI2, MAN1C1, MAS1, MCF2L2, MDS2, METRN, MGAT4EP, MMUT, MORN3, MRLN, MRPS17P1, MTND5P16, MYL10, NBPF15, NDUFS4, NEK1, NKD1, NME6, NOXRED1, NPFFR1,
NSUN6, NUDCD2, NUDT22, NUGGC, OLA1P3, OPA3, OR7D2, OR7E7P, OR8B5P, OR8S1, OTUD6A, OVCA2, P2RX5-TAX1BP3, PATE4, PAX6, PCBD2, PCDH15, PCMTD2, PDE4C, PDE6D, PDILT, PGBD4, PIGG, PKD1L2, PLA2G4E,
PLBD2, PLRG1, POTEH, PRR19, PRRT3, PRXL2C, PTK6, RAB33B, RAD51C, RAD51D, RASAL2, RBM43, RBMXL1, RGL4, RGPD5, RGS12, RHBDL2, RHBG, RNF216, RNF223, RP11-1016B18.1, RP11-15B24.5, RP11-15G8.1, RP11-226L15.1, RP11-266K4.1,
RP11-294O2.1, RP11-295P9.2, RP11-2I17.1, RP11-307A17.2, RP11-34P1.1, RP11-46A10.6, RP11-483G21.3, RP11-568K15.1, RP11-56B16.1, RP11-586D19.1, RP11-58E21.1, RP11-617J18.1, RP11-648O15.1, RP11-729L2.2, RP11-77H9.1, RP11-810D13.1, RP5-1000K24.2, RPL17P41, RPL23AP3, RPL23AP32, RPS26P55, RPSAP21, S1PR2, SATB2, SCG5,
SCN1A, SDCCAG8, SDR42E1, SH2D6, SKA1, SLC14A2, SLC16A4, SLC25A16, SLC26A8, SLC30A3, SNIP1, SNX31, SPATA6L, SPINK9, SPIRE2, SRD5A1, SSTR2, STARD6, STK31, SUZ12P1, TBC1D24, TCEANC, TERB1, TEX9, TFAP4,
THAP6, TLL2, TMEM116, TMEM14EP, TMEM156, TMEM213, TMEM236, TMIE, TRIM73, TSLIG3C, TSSC2, TUBB8P1, UBE2L5, UBE4A, UBN2, UBOX5, UCN3, ULK3, USHBP1, USP16, VAV2, VGLL4, VN1R1, VPS53, WNT10A,
XKR6, YWHAQP5, Z97634.3, ZBTB25, ZBTB8B, ZDHHC11B, ZFP90, ZIM3, ZKSCAN1, ZNF283, ZNF347, ZNF37A, ZNF382, ZNF429, ZNF583, ZNF665, ZNF699, ZNF713, ZNF716, ZNF785, ZNF793, ZNF835, ZNF843, ZNF891
